Organism: Homo sapiens
Source: Gene Ontology annotations
Aspect: molecular function
Evidence codes: IBA biological aspect of ancestor; IDA direct assay; IEA electronic annotation; IMP mutant phenotype; ISS sequence or structural similarity

Genes annotated directly (27):
- AGO1 (argonaute RISC component 1): enables, IDA PMID:25336585
- AGO2 (argonaute RISC catalytic component 2): enables, IDA PMID:25336585
- CCAR2 (cell cycle and apoptosis regulator 2): enables, IDA PMID:22446626
- CDC73 (cell division cycle 73): enables, IDA PMID:15923622; IBA
- DHX9 (DExH-box helicase 9): enables, IDA PMID:11416126
- ELOF1 (elongation factor 1): enables, IDA PMID:34108662; IDA PMID:34108663; IBA
- ELP2 (elongator acetyltransferase complex subunit 2): contributes to, IDA PMID:11714725
- ERCC5 (ERCC excision repair 5, endonuclease): enables, IDA PMID:16246722
- ESRRB (estrogen related receptor beta): enables, ISS
- GPN1 (GPN-loop GTPase 1): enables, IDA PMID:20855544; IDA PMID:20864038; IDA PMID:21768307; IDA PMID:21844196
- GTF2B (general transcription factor IIB): enables, IDA PMID:8413225; IDA PMID:8504927
- HNRNPU (heterogeneous nuclear ribonucleoprotein U): enables, IDA PMID:10490622
- NCOA3 (nuclear receptor coactivator 3): enables, ISS
- PAF1: enables, IDA PMID:15923622; IBA
- PCF11 (PCF11 cleavage and polyadenylation factor subunit): enables, IDA PMID:29196535; IEA; IBA
- POLR2M: enables, IDA PMID:26789250
- RECQL5 (RecQ like helicase 5): enables, IDA PMID:23748380
- RPRD1B (regulation of nuclear pre-mRNA domain containing 1B): enables, IDA PMID:22264791; IBA
- RTRAF (RNA transcription, translation and transport factor): enables, IDA PMID:16950395
- SMYD2 (SET and MYND domain containing 2): enables, ISS; IEA
- SMYD3 (SET and MYND domain containing 3): enables, IEA
- URI1 (URI1 prefoldin like chaperone): enables, IDA PMID:9819440
- UVSSA (UV stimulated scaffold protein A): enables, IMP PMID:22466610; IDA PMID:22466611; IDA PMID:22466612; IBA
- WAC (WW domain containing adaptor with coiled-coil): enables, IDA PMID:21329877; IBA
- WDR43 (WD repeat domain 43): enables, ISS; IEA
- WHR1 (winged helix repair factor 1): enables, IDA PMID:39353615; IDA PMID:39547229
- ZNF326 (zinc finger protein 326): enables, IDA PMID:22446626

Genes annotated directly: enables, IBA (5):
CTR9, RPRD1A, RPRD2, SCAF8, SUPT4H1

Complexes and other annotated entities (2):
- DBIRD complex: enables, IDA PMID:22446626
- PAF1 complex: enables, IDA PMID:20178742

Further genes annotated to more specific terms (28):
- SCAF4 (SR-related CTD associated factor 4)
- GTF2A2 (general transcription factor IIA subunit 2)
- GTF2F1 (general transcription factor IIF subunit 1)
- GTF2A1 (general transcription factor IIA subunit 1)
- LEO1
- GTF2E2 (general transcription factor IIE subunit 2)
- RUVBL2 (RuvB like AAA ATPase 2)
- TAF7 (TATA-box binding protein associated factor 7)
- AR (androgen receptor)
- EDF1 (endothelial differentiation related factor 1)
- ZNHIT6 (zinc finger HIT-type containing 6)
- ERCC4 (ERCC excision repair 4, endonuclease catalytic subunit)
- AHR (aryl hydrocarbon receptor)
- DRAP1 (DR1 associated protein 1)
- FBL (fibrillarin rRNA 2'-O-methyltransferase)
- ESR1 (estrogen receptor 1)
- TBP (TATA-box binding protein)
- BRD4 (bromodomain containing 4)
- SCAF1 (SR-related CTD associated factor 1)
- PCIF1 (phosphorylated CTD interacting factor 1)
- FOXF2 (forkhead box F2)
- TCF4 (transcription factor 4)
- RUVBL1 (RuvB like AAA ATPase 1)
- ERCC1 (ERCC excision repair 1, endonuclease non-catalytic subunit)
- TP53 (tumor protein p53)
- NOP58 (NOP58 ribonucleoprotein)
- CTDP1 (CTD phosphatase 1)
- TAF1 (TATA-box binding protein associated factor 1)

GO term: RNA polymerase II complex binding
Binding to an RNA polymerase II core enzyme, a multisubunit eukaryotic nuclear RNA polymerase typically composed of twelve subunits.
Identifier: GO:0000993
Synonyms: RNA polymerase II core binding; RNAP II core binding
Parent terms: is a RNA polymerase core enzyme binding
Child terms with annotated genes: RNA polymerase II general transcription initiation factor binding (24); RNA polymerase II C-terminal domain binding (10)
